Metarhizium robertsii ARSEF 23: curated Gene Ontology annotations
Source: UniProt-GOA
Evidence codes: EXP inferred from experiment; ISS sequence or structural similarity

(2E,6E)-farnesyl diphosphate synthase activity (molecular function, GO:0004337)
- subD (Geranylgeranyl pyrophosphate synthase subD): enables, ISS

dimethylallyltranstransferase activity (molecular function, GO:0004161)
- subD: enables, ISS

geranylgeranyl diphosphate synthase activity (molecular function, GO:0004311)
- subD: enables, ISS

signal peptidase activity (molecular function, GO:0009003)
- SEC11 (Signal peptidase complex catalytic subunit SEC11): enables, ISS

cell surface (cellular component, GO:0009986)
- Mlac1 (Laccase 1): located in, ISS

cytoplasm (cellular component, GO:0005737)
- RAD10 (DNA repair protein RAD10): located in, EXP PMID:36441642
- WC1 (Circadian oscillator component WC1): located in, EXP PMID:35736041
- RAD1 (DNA repair protein RAD1): located in, EXP PMID:36441642
- MSN2 (C2H2-type transcription factor MSN2): located in, ISS
- WC2 (Circadian oscillator component WC2): located in, EXP PMID:35736041
- FRQ (Circadian oscillator component FRQ): located in, EXP PMID:35736041

endoplasmic reticulum membrane (cellular component, GO:0005789)
- SEC11: located in, ISS

lipid droplet (cellular component, GO:0005811)
- mpl1 (Lipid droplet coating protein mpl1): located in, EXP PMID:17526497

nucleus (cellular component, GO:0005634)
- RAD10: located in, EXP PMID:36441642
- WC1: located in, EXP PMID:35736041
- RAD1: located in, EXP PMID:36441642
- MSN2: located in, ISS
- MBZ1 (BZIP-type transcription factor MBZ1): located in, EXP PMID:25673695
- FRH (Circadian oscillator component FRH): located in, EXP PMID:35736041
- WC2: located in, EXP PMID:35736041
- FRQ: located in, EXP PMID:35736041

vacuolar membrane (cellular component, GO:0005774)
- MAA_05014 (Vacuolar membrane protease): located in, ISS
